identical protein binding
Candidozyma auris, Gene Ontology annotations

Binding to an identical protein or proteins.

Identifier: GO:0042802
Synonyms: isoform-specific homophilic binding
Parent terms: is a protein binding
Child terms with annotated genes: protein homodimerization activity (8)
Aspect: molecular function
Evidence codes: IEA electronic annotation

Genes annotated directly: enables, IEA (7):
B9J08_000145 CJI97_000150 CJI97_001039 CJI97_001222 CJI97_004804 CJI97_004900 CJI97_004901

Further genes annotated to more specific terms (8):
- B9J08_000757
- B9J08_000862
- B9J08_003449
- B9J08_003684
- CJI97_000758
- CJI97_000880
- CJI97_003523
- CJI97_003759
